endocrine gland (part 2 of 3)
Homo sapiens, TISSUES (Jensen lab), knowledge channel; confidence from 1 to 5

Any of various glands producing hormonal secretions that pass directly into the bloodstream. The endocrine glands include the thyroid, parathyroids, anterior and posterior pituitary, pancreas, adrenals, pineal, and gonads.

Identifier: BTO:0001488
Parent terms: is a gland
Child terms with annotated genes: adrenal gland (195); male reproductive gland (4122); female reproductive gland (4617); digestive gland (5383); hypothalamus (115); lymph node (232); parathyroid gland (8); pineal gland (4); hypophysis (157); thymus (444); thyroid gland (152)
Aspect: BrendaTissueOBO

Genes annotated directly: confidence 4, UniProtKB-RC, continued:
PDP2, CHMP2B, SNRPC, DAD1, PIGR, SARS1, REPS1, PRH1, COPS8, CDK11B, SNAP23, VPS50, SERPINB6, DNAAF5, OR7C1, CTLA4, FASTKD1, PHYKPL, BIRC3, ANAPC4, MGAT4C, SSX2B, MYSM1, ADAM11, ACBD5,
GGT5, KIAA0232, ATP6V1A, EIF3B, IRS2, HECTD4, RABAC1, OTC, ANTXR2, RPL11, UCMA, BAG1, GCDH, APOE, CALU, MPHOSPH6, HSD17B12, SHISA3, TLR1, KDM4B, MIMS2, TPO, ZNF148, MAP4K3, MITD1,
MAN2B1, 61E3.4.4-001, UBTD2, CYS1, SELENBP1, TCEAL4, VPS13A, BLOC1S3, POGZ, CDC14B, EBF1, SLC17A2, FAM156A, DSG2, MTF1, TAGLN, PES1, OLFML3, MAMDC2, SVIL, NEMF, ORMDL3, H4C9, ZHX2, MIEF1,
SFPQ, ZNRF2, DMRTC2, SCAP, ZC3H11A, ZNF665, PRDX1, CD3E, XAF1, PARPBP, ATP1B2, WNT4, NFIX, PCP4, DPYSL2, SYT12, ZNF684, MDH1B, TIMMDC1, NEXN, CMPK1, PRPF4, SEC13, MYO1B, PTGDS,
ZSWIM2, XPC, CANT1, SMARCA4, THOC2, CALCOCO1, CARMIL2, ARPC4, ARHGEF7, ZNG1A, PEX12, ANO1, DCTN5, FBF1, POU5F2, TRAPPC3, MPRIP, LRRC3B, LOXL4, TNFRSF8, ADAMTS20, LAMB1, GRM1, MKS1, DAZ4,
NDUFA12, UBA1, DVL3, RITA1, PRCP, ARHGEF17, PANK2, TUBA4A, HIC2, INPP1, FANCB, ATP1A1, THBS2, CMAS, ARGLU1, SLC12A7, LAMC1, PROCA1, CAPN5, HAUS1, DNAJC27, BMP3, CCDC40, PRRC1, MRPL20,
RAB5B, ACP2, USP5, TERF2IP, PHF14, SP8, CXCL6, WASH6P, ZNF175, POP5, ST6GAL1, CHD9, H0YN99_HUMAN, TTLL2, CDK7, FLNA, GAL3ST4, ALKBH7, RPL23, PSMD2, MARCKS, ZCCHC13, KLK3, MYO1C, CSPP1,
DDC, CUL4A, NAGA, CD151, FANK1, ZNF618, CAPN2, DENND1B, DEFB123, ABCD1, EPS8, DDX19B, RPUSD4, SYNJ2, C4BPB, ITGA6, CKAP4, NAA10, ZNF667, ERN1, ST6GAL2, ANKRD46, GAA, USP47, ATMIN,
CST4, ZNF446, DENND2C, TRAPPC2, PDSS2, P2RY11, OSBPL11, NEU3, ABL1, CCN5, KPNA2, RAVER1, SLC27A6, CALHM6, MED8, TRAPPC10, ZNF705B, CRBN, SAP30BP, MRGPRD, ZPR1, CERS4, AKAP9, PFDN5, FLACC1,
ZZEF1, CIAPIN1, ATP11C, NDUFV3, ZSCAN29, HNF4A, CXXC1, APRT, LACTB2, BPGM, KIF19, DCAF5, LSM14A, TXNDC2, IDI1, GRPR, MT1H, ASPHD1, NRP2, GZMM, STRN, TAOK2, CCT2, EED, LCMT1,
SSUH2, PRKG2, AHI1, SUGP2, ARHGAP32, SPIN2B, ZNF546, SDR42E1, GALE, ICE1, ZNF160, SDC2, ZNF652, KCNMA1, TCF25, TECR, SLC35B4, ITSN2, MAGEE1, TNIP2, ENTPD8, NAGS, PIWIL4, SGK3, KLF16,
GSTM1, TRIP10, DNAJC1, FCSK, LYN, ZNF415, ZNF785, FKBP15, HCFC1R1, PIPOX, MTARC2, CNBD2, DUSP10, ABCB6, JAKMIP1, ANK1, ZFP91, FOXD4L1, EBNA1BP2, NKX2-1, CFAP52, ALG9, APIP, FGF1, GOLGA8G,
KIF1A, CD99L2, SFXN5, ANKEF1, SLC66A3, RPL29, PJA2, SRP14, E9PME8_HUMAN, PCSK5, GCNA, PHF1, LEPR, CCNY, CD200R1, SON, NUP42, AP3B1, TSPYL2, ZCCHC17, IKBKB, DPYSL3, CORO1A, H4C3, CNDP2,
RIPK2, CNTD1, TMEM147, PIP, MGAT5, RPL22, MADD, RAPH1, RNF135, LZTS2, RPS12, ARF1, CYP1A1, WDR48, NPAT, TLR2, TVP23C, PLCB3, STK33, MLST8, LOXHD1, LHX8, C1QB, OAT, SPC24,
FHL3, MAU2, TMBIM1, HBB, MTSS2, BCKDHA, DRC1, VWF, ARIH2OS, ANXA1, NEK9, OR2T2, ANAPC2, PADI4, AK8, P2RY12, KCNE1, SLC2A10, ACTR10, PSMD12, PNPLA8, PDLIM3, CPQ, C1orf115, REEP5,
H1-7, A8K9N1_HUMAN, UFM1, SLC39A14, KAT2B, PPP4R1, TGM2, APOL6, MSMO1, PSMD11, RNF115, PLXDC1, ATXN2L, NBPF12, VIM, FMN1, CYP2A6, KTN1, DNAJC25, ZNF638, GSTA1, DAP3, KLHDC10, UGT1A4, ADGRL4,
DVL2, AGMAT, IKBIP, RASD1, TAF10, MAP3K2, TMOD3, NR2C1, RGN, TEK, PHKG2, GRTP1, HDAC11, FBXW9, CCDC9, MTMR12, CSNK1E, CST2, UQCRC2, AMPD3, SYVN1, QARS, ZSWIM8, KIF13A, CREB3L3,
FBXL7, MID1, RNPEPL1, SLC60A2, NRBF2, RCAN1, POU3F2, SETD1B, SPACA7, ZNF746, PHF12, PID1, BBIP1, SLC36A2, PTK7, STX10, PLXND1, ELAVL2, SH3BP2, TAF7, EXO5, SSMEM1, CLDND2, FBN1, C14orf93,
TG, REV3L, IBTK, OIT3, KCTD20, PRKACG, NUDT16L1, MNDA, ARHGAP18, ERLIN1, LYRM4, AURKB, FXYD6, FSCN3, COPS7A, HLTF, XRCC6, PFDN4, TSLP, WFDC11, DNHD1, ATP1A2, APBA2, ZNF16, PPP1R3F,
ARHGAP19, EIF4G2, ZBTB14, RB1, MAP1A, ZFP90, RPL8, GLYR1, ANKIB1, FUT3, ETAA1, EIF4ENIF1, TMEM256, ATP5MGL, EPC2, TMEM217, PLIN1, DNAJA4, FHOD1, TLE4, CEPT1, ARF6, PVR, B3GAT3, DEPDC7,
SACM1L, PPP2R2D, ENPP2, YY1, PKNOX1, SYNPO2, MRPL49, UBE2D2, KRT1, HNRNPA2B1, LAS1L, GPNMB, MMP2, EPHX1, ARHGAP17, MUCL1, MSRB2, C6orf120, TINAGL1, OR1J2, UNC13B, FAM114A1, FDXR, CYP4F12, SNRNP200,
CLIC4, CAPZA2, FXR1, BBC3, MRC1, RFX4, CACTIN, ITPR2, GSTM4, PML, ARFGAP3, CD72, THSD4, BRI3, NADK2, SIGMAR1, KIF3B, PMCH, PPM1J, SLC6A8, ARMC3, APMAP, JCHAIN, FABP3, BRD4,
PPP1R35, BACE2, CMBL, PPP1R36, SH2D6, SLC6A2, SDHC, BOP1, EPCAM, RFPL4B, RPL3, EFCAB12, DYNC1I2, SNX3, MRPS16, FCRL4, EDC3, SPIRE1, SLC39A13, UROC1, UGT2B10, SAP30L, SLC25A1, PEMT, CDC42BPB,
MYO6, COMT, SEPTIN14, COL9A1, CSN1S1, EPC1, RNF113B, PARP8, LASP1, TKFC, C1orf159, MEIS3, RESP18, ATPSCKMT, MT1A, SCO1, CSMD3, HSPG2, ZNF776, SCARF1, STX8, MYOF, SNRNP27, DMRTB1, TEX101,
TMEM176B, EFR3A, MAGT1, SH3YL1, TACSTD2, KIF2C, AIFM3, CIPC, HYOU1, ANKHD1, TOP1, BEX2, PAK1, ST7L, TTBK2, IFNGR1, RCOR3, RAD17, PDE7A, PNKP, PLXDC2, TTLL4, KNG1, PILRA, HNRNPH1,
KLC2, SVIP, SARNP, TERF1, SAA1, SLC35F2, SDSL, CAMK2D, MAX, PRM2, TNFRSF11A, TALDO1, GP9, TSC22D2, MYO18A, RSL24D1, HMOX2, TNFSF13, TRPT1, DDIAS, EIF4EBP1, LRTM1, NSUN4, ALDOA, EIF2AK2,
TEX264, OXCT2, PSPC1, ACSS3, PIGL, CUL4B, COA7, PDPR, PHLDB3, RHPN2, SIPA1L1, DYNLL2, IRF2BPL, KCNJ5, DYNC1LI2, RIMKLB, MYL2, GAS1, NAPB, PDC, INO80Cp, FNBP1, HTR2A, CCDC6, DUOXA2,
PLK4, TOPBP1, ENPP3, IL21R, DUSP4, FARS2, AIF1, ADGRA3, SMCHD1, IGSF8, PEG10, PITPNM3, PLXNB1, RHOT1, PPP6C, RRP15, POLG2, DHX15, DEFA3, CT83, SNAI1, RPL37, MECP2, SIVA1, TMEM209,
RPL17, GEMIN4, RBM34, ZNF777, SLC27A5, SEPSECS, DMRTC1, MYL12A, IMPDH2, LETM1, MLX, ZNF679, RPIA, ROPN1B, MAST4, EBP, COBLL1, MAST2, ASIC1, KLHL13, SERINC2, PRSS54, DYNC1LI1, WEE1, TSPAN31,
PKD1L2, MYT1L, PRSS36, AZIN2, SLC24A4, NEFH, NFKBIB, SPNS1, MAP1S, DDIT4L, IFT74, RNMT, TDRD12, ABL2, HELZ2, PRKAR2B, ADGRE1, TBCA, AGBL5, TMEM63B, STX18, BLOC1S2, SIGLEC10, BMX, ESD,
UBE2D3, ARHGEF1, RGSL1, SLC25A3, SULT1A2, TAF8, ZPBP, DAZAP1, ORM1, SPANXB1, CEL, VNN3P, ENTPD5, OSGIN2, H3-3A, KDELR2, ZNF235, GRN, LMBRD2, RSF1, SEC16A, LTBP4, ANKRD34A, GIGYF2, H2BC10,
BCL9L, GLS2, GEMIN6, CMTM5, KCNK10, SHBG, SLC6A6, SNTB2, N4BP2L2, PLPP6, VCAN, KCTD18, ULK2, TRPV1, CPXM2, ADO, FGL1, TBPL1, GTF2H1, USP2, GLRX5, EIF2B4, P4HB, KPNA4, ALDH6A1,
ADPRS, HCFC2, KIAA1191, POMT1, ZDHHC13, ITIH3, AKAP8, SPINK2, MAVS, TMED2, DNAJB14, DAZL, ABCB10, WASHC4, AR, MACROD2, INPP5D, TEX28P2, MAPK13, BST2, PLEK2, H1-10, PEX11A, MTOR, EMC1,
ARHGAP36, CDNF, ACSL5, B7Z8C9_HUMAN, RAD51, FAM24B, MTG2, EIF2B1, ATG7, JHY, VCL, TMEM106B, PIM2, VRTN, KPNB1, CYP1A2, LEO1, PPP3CC, CMPK2, NUDT16, ABCA13, ULK3, SLC16A11, MEN1, STMN1,
WDR75, SDAD1, FUCA2, CDS1, LUM, NANOGNB, HDAC4, CDC37, PFKFB3, IGDCC3, PGAP1, VAMP2, SMPD4, TMEM119, SELENOW, CTAGE8, NRG4, SLC17A8, CCP110, VILL, RMDN1, USP9Y, TSC22D4, BAHD1, LSS,
DTX3L, DRG1, KLK8, TMEM248, MBOAT2, MIDEAS, DNTTIP2, RABGGTA, CHRNA3, XDH, PDAP1, RFC1, ZNF112, MGST2, RPS14, KIF20B, ITGA9, AKAP4, TRIM38, SEMG1, MT-CO2, IL1R1, FLT3, ULK4, AMY1A,
DUS1L, LRWD1, DDX46, ZNF106, KCTD21, PRSS16, E5RGE8_HUMAN, PNO1, PACS1, PLCH1, EXPH5, PSIP1, CPAP, MED1, FADS1, KISS1R, TTPAL, KDM4C, MTMR8, RGS18, KMT5B, HCCS, DMAP1, RTKN, ZBBX,
DAGLB, PNMA3, EHD4, PRPF8, IGFN1, RPSA, DNAJC5G, TMEM62, HGD, INHBE, NPIPB3, NKX2-5, ZPBP2, MPHOSPH8, RFTN1, C1QBP, RALGAPA1, CDH24, ZNF577, CRISP2, USP34, B4GALNT3, CREG1, BPIFB2, YWHAQ,
LIMS1, FLG, SGPP1, TRAPPC8, TCF7L2, LIG4, GLYATL1, GLIPR1L1, RGL2, LRRC8B, HEBP2, MYB, IMPA1, ADPRHL1, OR10J1, SLC14A2, ASNS, ATP5F1B, UBE3D, NMD3, TTC28, SGO2, PDX1, HLA-B, REG1A,
SMAP2, SERPINF2, H1-5, CDH12, ARG2, PAQR7, IFFO1, EID3, SPATA31F1, TACC1, EIF5A, USP10, POMGNT1, TP53TG3, TBC1D22B, ZBTB46, AP3S1, MRAS, XRCC2, SLC30A4, TTC3, EMC7, CASK, TAF3, ZNF468,
LY75, SAMM50, SEC61B, SERINC3, ZNF84, CDKAL1, WRNIP1, ERCC6L, NUDT1, MRPL33, DBNL, SAP130, ZNF705A, SMIM20, NR1H2, HSPA8, LRPAP1, CFAP70, GIPC1, TUBG2, VEGFA, LEFTY2, CLUH, CNTN3, VAC14,
AP2A2, CD82, TPMT, LIG1, PCDH1, ZNF22, EXOC3, TMSB4X, AKIP1, DES, CCL14, PSME4, KLHL4, ROPN1L, ZNF683, RANBP3, GYS2, PTCHD3, ACE, LDHAL6B, H4C13, CYB561D1, AP5S1, PIK3CG, CTRC,
PDRG1, ELMO1, DCAF6, RHBDL2, GSG1, ARV1, J3QL51_HUMAN, SIPA1L3, MXD3, CCDC116, CTSW, ZFP42, HDAC7, CDH2, CCDC81, EI24, ZDHHC18, GORASP2, TFAP2C, KDM3A, ZNF329, XIRP1, ZNF676, ZDHHC3, TEKT2,
NAXD, ITGB1BP1, EPDR1, HES1, SPATS2, DR1, MYO9A, SCAMP3, H1-4, PAFAH2, PHF13, MYOZ3, HBA2, CCL15-CCL14, COPG1, CCDC92, SLC41A1, DRG2, PRPS1, ZKSCAN3, ASZ1, MMUT, CYSRT1, SULT1B1, TIGD5,
SLC12A6, STAT4, PTPN9, F13A1, ADH1A, PPP1R42, GDI1, CASP8, COPS3, TYMP, BICDL1, KHSRP, SLCO2B1, ZCCHC8, LTBP3, PNPLA2, H2BC8, TM4SF19, XIRP2, SULT2A1, TBX2, PRXL2B, MAMLD1, PKD2, MCC,
BIRC8, ZFC3H1, POLRMT, SHC1, BRSK1, OR51E2, ERO1B, TPM1, R3HDM2, CUL1, JPH2, FAM133B, Q02387_HUMAN, PKN2, GOT2, ADGRA2, CEACAM19, IPPK, PARP9, FRMD6, FAM220A, S100A13, AJUBA, NPC1L1, RIDA,
RBM28, SMIM8, CAND1, TSPAN9, VCP, SLA2, WDR74, ATP11B, SURF2, SFSWAP, CEP19, TRMT1L, PITPNC1, EPB41L1, TEX28P1, SLC5A7, XPO1, ZNF507, CRHBP, DSP, VPS26B, PLCE1, ZNF599, KIF21A, DNAAF19,
ZC2HC1C, ALDOB, MLLT3, ARRB2, PSMA1, SMIM1, SELENOP, PSMA5, FOXJ2, CBX5, RAD23B, CCL15, MYO7A, MCM2, BTG3, SLMAP, BZW1, NAA20, TJP1, SMARCC1, AOPEP, OTUD6A, SNX2, FTL, SMYD3,
APOA1, TMPRSS9, BNIP2, ZBTB45, FAM3A, CLTA, NIPSNAP1, CCNF, HRNR, DPY19L2, TULP2, EPHA6, DERL3, ZGLP1, ATP5PF, APLP2, RGPD6, HAO2, PDE5A, TMEM63A, CDC42EP3, CALML4, RASGEF1C, GLRX2, SIL1,
SLC6A16, UBL3, PDE3B, LRCH4, NBPF3, ASB15, MAP7D3, RPL35A, HNF1B, ZNF267, SERF2, ALG5, TBATA, TAX1BP1, ETV7, CIRSR, LMNB2, TJP3, PPP6R1, INPP5F, DCAF10, FAM53A, TLE1, ECM1, FABP7,
POLDIP3, CLASP2, PFN1, HNRNPH3, TMSB4Y, NDUFAF7, MEX3B, NBPF10, KCNMB1, HASPIN, MAZ, LACRT, ATP5F1D, TMPRSS4, CDC23, NOSIP, SIPA1L2, SIRT4, GLUD1, CLEC2D, APOL4, PRKAA1, LZIC, ANKS4B, CAMK2G,
CST9L, TOP2B, AASS, KLHL7, RGMA, PPIL6, SLC19A1, SRPRA, SMARCA1, AURKAIP1, ZMYND10, THOC7, MFAP1, ZBTB26, IL7, RBX1, ASAP3, OTUD5, GPR82, MTHFR, SAXO1, DBI, CPA2, PARN, C2orf66,
BACC1, KRTCAP2, TMEM69, CCS, TDRD1, CPSF6, TNP1, TRIM41, FUCA1, TKTL2, TMEM245, CALM1, TM4SF4, ZNF485, VPS16, HSPB9, PKIG, CASP10, COL18A1, XRCC1, NUDCD2, RAB34, TIMM17A, EDRF1, AFTPH,
BHMT, CD14, ZNF831, RXYLT1, FAM20A, SLC9A1, ANK3, SCAF4, PPME1, EIF4A2, MOB3B, BRAP, PAXX, KLF3, COX6B2, EXO1, UBAP2L, C2CD2, ELP1, POLE4, OSBPL3, HNRNPUL1, DYM, ALAS1, CD247,
FGFBP1, LRGUK, SYNJ2BP, PDHA1, CPPED1, UPF2, HVCN1, ESAM, SLAMF1, PGRMC2, PCYOX1L, UGP2, AFAP1, SFI1, DIXDC1, PKMYT1, TRIM11, ZNF551, RPL27, RPL15, B4DMQ9_HUMAN, Q96MC4_HUMAN, PRP4K, C18orf54, ACAD10,
PFKM, NCOR2, NDUFB9, CTR9, DUSP15, STEAP4, RALY, FGFBP2, MZT2A, ATP6AP1, THAP6, ETHE1, DNPEP, PPP4R3A, TAT, RAG1, FLG2, PSMD5, CCDC86, CFAP65, TMEM105, TRIM34, CAMLG, INHA, CYP2C19,
DBT, GLT8D2, PWP1, C5orf63, AOAH, CERS2, TIMM10, CTSB, NSMCE1, UBTF, DEFB119, TUBA3D, CYB5R1, RAB4B, ORC6, TDRD7, HAUS7, QPCT, AGL, PROX1, LYPLA1, ACTA1, STK31, CMTM2, TRAFD1,
VPS26C, ABCG5, CYYR1, LAMP3, PSMD7, TSSK1B, HIC1, POC5, FLRT3, SLC25A10, CCL2, RUVBL2, AQP5, RECQL5, NBL1, OSTF1, ITPRIPL1, DMD, YIF1B, TUBE1, PPP1R7, KLB, LBR, ATP5MC3, FGF18,
B3GLCT, TEKT4, ZNF569, PIDD1, WIPI1, BMP2K, CHST13, NME2, DNPH1, ANO9, STRIP1, LYZL4, PPARA, COTL1, ZNF510, VARS1, CNST, GZMA, UBE2G1, NIT2, USF2, CKS1B, PHYHD1, NIN, ADCY10,
MAN2B2, SEC62, REG3G, DGLUCY, LMF2, SAR1B, CHM, STK4, PGK2, RNF32, YPEL1, GPX1, UBN1, RARRES2, ATF2, PEBP1, SP1, POU2F1, CYC1, PKM, PPP2R2C, PALMD, BRME1, ZSCAN30, NIBAN2,
BECN1, STAT3, LUZP4, ZNF282, APOBEC2, ITIH5, DOK7, CDKN2D, FRY, ACSS2, DENND5B, NUP210, MRI1, DHX34, PRH2, NANOS1, FGGY, PTGFRN, MARCKSL1, ANKMY1, KRT80, USP20, SRP72, WT1, EIF1B,
H3BT92_HUMAN, PDE2A, GIMAP5, DEFB106A, PPP1R3G, ESCO1, EHD2, PLPP5, SPAG8, PTGIR, DHX8, MAPK1, PSMA6, LYAR, PTPN23, TNNC2, CTSL, PIBF1, GSDME, SLC35E1, CROCC, GNAQ, OR10A3, UBN2, ADD2,
PNISR, GADL1, RRP36, ERAP1, TM9SF3, SPTB, RNASE11, NUP54, PRELID2, RRP1, PROCR, DIS3L2, APOBR, COL13A1, TICAM1, PXDNL, RPS4X, HSPA6, DDHD1, MTTP, LBX1, ABCA7, GEMIN2, CARS1, OR5K1,
CLEC3B, TMEM60, SECISBP2, DNAJC5B, CDCA7, TNIP1, HGS, AASDHPPT, SCGB1D1, UBE2L3, GPRIN1, ZNF10, RIMKLA, RBMX2, ARHGDIA, ZNF621, KCTD3, EMC3, ADAM10, CD2BP2, INSL6, REV1, PALS1, EBI3, TNFRSF10D,
RRP1B, TRIM6, BET1, SLC35E2B, ZNF596, PSMD10, RHBG, EIF3C, ERBB3, SPEF1, ZYX, ZNF473, JAZF1, SPRYD4, PRKD2, DSE, H2AZ1, EIF3E, VPS4B, ANKRD7, TBK1, SAE1, ETFB, ST3GAL6, TEX15,
TUBG1, SPRTN, LIPJ, SLC51A, POLR2G, MYO7B, DNAJC9, ABCC2, CRP, ING1, ZNF615, ELF2, REM1, FZD2, IMPACT, SYNJ1, CYP2B6, XRRA1, SDR9C7, PRXL2A, SARDH, MAT1A, ECHDC1, MTFP1, HNRNPK,
PPP2R2B, TPD52, UBR7, TPSAB1, CHGA, ODAD1, RUNDC3A, TUBB6, PSTPIP2, XPO6, VPS54, LYSMD3, RNASEK, RFESD, ODC1, ZC3H14, RPS2, FAM110B, SPACA4, KIF2A, CCND3, KCNT1, DNAJB13, DIRAS2, SCGB1A1,
SPAG5, RBPMS2, TPP1, PDP1, OSER1, KCNAB1, JAK1, HPS5, SNX1, CTSZ, TCEA3, BAG2, TMEM50A, CEP350, CYP2R1, BRPF1, CASC3, NSUN7, CAV1, DLD, HECW2, KCTD19, EFCAB3, PTGER1, SLC44A1,
ASCC3, CHTF8, NSL1, GML, RAPGEF2, MAOA, MAT2B, GTSF1, DNM2, DCAF15, ANXA13, DSTYK, PRCC, MAP3K7, CTAGE4, PTPRC, EHBP1L1, DDB1, CLPB, PLEKHG4, SLC46A1, AIRE, ZNF233, SIGLECL1, REST,
FAAP100, P4HA1, PDS5A, CNIH1, EXTL3, PEX2, AKAP7, FAM162A, MBD1, DYRK4, OR51S1, OGFOD1, SART1, HSD3B2, KRT18, COBL, GORAB, CLPX, ANO10, GAL, ERG, IGSF10, THAP7, TNKS, HTN3,
KRT72, TPRN, PTPRN, REG3A, ZGPAT, ALDH5A1, DEUP1, AADAC, EFEMP2, DNAJC10, ADRM1, MFF, PNMT, SAFB2, NSD2, MORF4L2, UTP6, PRDM2, CMTR1, ITGB6, FTHL17, DDX3Y, HGFAC, ANGPTL3, CWC22,
ADPRH, NAE1, PLXNA4, MYO9B, CFAP221, IL17RD, KRTAP5-9, SDCCAG8, SPEM2, TRIM21, CIMIP2A, SF1, ZXDC, SPATA9, IDH1, PPP1R2, IFI30, ZBTB1, PUM1, KCNJ16, LIMS4, METTL21A, NAA30, NMU, PTEN,
SLC35G3, KDM2B, HOOK2, IL4R, CHGB, MYH10, PLAAT5, UBL4B, PSAP, IAH1, PPP1R3B, CYP4A22, SLC39A10, SPECC1L, MARCO, GPKOW, EVA1B, ZNF146, MIA3, EVI5L, IL25, RANBP2, APTX, WAPL, MARF1,
ENPP7, KANK1, FRK, KHDRBS1, POU5F1B, SIN3A, GZMK, ATG9A, KRT7, KRT5, AP3D1, CLMN, ATP5PD, OR52H1, CHMP6, SENP6, SIRT1, COG7, NEK6, IRF9, PCNP, RBBP6, INCENP, SAMD9, ALKBH5,
ITGA1, NELFCD, IFI16, NOLC1, CGNL1, PPP6R3, DHX33, BCL7A, CHKA, ATP6V1E2, SMAP1, DHRS3, TEX38, RFX1, HACD3, LSR, NCSTN, CMTR2, ASXL2, SMCO3, MRPL43, TGOLN2, NCBP3, ABCB5, NSUN6,
C8G, SCYL1, ZNF513, KRTAP6-2, HSD3B7, RSRC1, GRIPAP1, MYBPC1, AFG2A, EML3, YEATS2, ANGPTL2, TBC1D3G, BLZF1, PARP4, GYPA, PLP2, TRAF6, SELENON, TOMM5, POSTN, SCRN2, SF3A3, TUBGCP5, MTPAP,
GPHN, LRRC37A3, HP1BP3, DNMT3A, CUL7, LIPT1, CAP2, ZNF358, RAD23A, SFMBT1, NME5, ADCY6, NUP155, KLHL6, TAMALIN, PIGB, XKR3, CDK16, SDHA, SNX30, EDARADD, RPS5, ATXN7, RANBP10, CSN3,
TUT4, FCGRT, FOLH1, PNP, FKBP7, TAF1L, ATP5MF, FBXO21, TBXAS1, TRIM60, CNBP, LHPP, NTRK1, SLC25A15, C2orf69, LPAR3, CD180, JAKMIP3, AP1S1, SETD1A, DDX28, LEMD3, ZNF589, LZTFL1, GCNT2,
SRSF6, LNX1, UBR4, RPL10, NGEF, TMEM39B, MEMO1, DBNDD1, ARHGEF10, ASF1A, TUSC2, CABLES1, EPB41L2, LDLRAD4, RUFY3, CRKL, TMBIM6, ETFA, ARHGAP45, CEP131, ECE2, DHX35, TFCP2, BCAM, CHMP1B,
KRT15, ZNF827, UBAP2, CBX1, LRRC26, IFT80, DERL2, SPOUT1, RALB, CA5A, STKLD1, ZDHHC4, RPS19BP1, CENPV, TAF11, PRUNE1, SPAG17, ACTL6A, NUP214, AP4E1, DPYS, AKAP17A, DDX55, UTP14A, EMILIN2,
E2F1, ARAF, MCL1, ADGRG5, NSUN3, RNF139, CRTC1, TRAT1, ARHGAP8, CCR8, MUC19, SYCP3, PPIG, PYM1, TPPP3, MKNK2, RASA4, CD96, MLLT10, PSMD9, CCR6, FCHO2, FTCD, NADSYN1, UNC93A,
SLC7A7, KRT8, TNNT3, ATE1, CSRP3, DCN, PIGA, MAGEA11, HSPB7, PAK2, SREK1, SGMS2, HAGH, ADGB, SLC28A1, ERF, PITX1, PARP1, TEX35, ZNF77, ERP29, POU2F3, R3HCC1L, TMEM126A, PTRH2,
DEFB127, SEMA4C, CHD8, SUSD4, RPL13A, TNS2, GLTPD2, MAN1B1, TAGLN3, COXFA4L3, MTMR3, NOP10, DPYD, ICOS, F2RL2, RAP1GAP2, UGT3A1, SLC35C1, TPGS2, PNPLA7, AMACR, ELP4, HYCC2, UGCG, NLRC5,
PCDHA8, ARHGAP29, KPNA5, CDHR1, PDZRN4, PHAX, UTP15, SLC7A2, PDLIM2, ATP5F1E, LAP3, ATL2, MROH7, BCL2L13, DNAH5, REPS2, CERS1, MED23, CSN2, TASOR2, PRORP, PHRF1, F8WBD0_HUMAN, NUDT10, ADAM17,
BCL7C, OR56A4, NHLRC3, CBLB, GOLGA8A, GSTM2, TSPAN6, CAPSL, PTPRCAP, CLPTM1, SLC38A1, METTL13, TUBA3C, OSBPL6, PTPA, TRPC4AP, PHPT1, NAPG, RPL10A, KRT19, PELI3, DPEP1, ITK, ZNF436, CENPI,
TFAP2A, PODXL, CCDC107, KCNJ13, BDP1, LRIT1, SLC39A1, SLC2A8, HSPE1, AFG3L2, EMC10, OR52D1, HNRNPM, NFKBIA, MAP3K15, TMPPE, FAM187B, AL117481, MYEF2, TSC2, MCTP2, STRN3, RNF122, STATH, TCP10L,
PRKRIP1, DSEL, RAB14, SGO1, SLC25A40, ZNF669, PSMC1, TMEM71, PROK1, NCOA3, BLVRA, CHD2, RCBTB1, PFAS, STK17B, LTN1, TGIF2LX, DDX53, MXRA8, ABHD17A, BARHL1, ABCD2, DOCK2, SPTAN1, LONRF1,
COQ8A, TNC, MYRIP, RSPH6A, EAPP, TMEM237, ZNF548, EPS8L2, IL22RA2, CRYGD, MYH14, COL4A2, MAEL, ULBP1, CPTP, RBMY1F, TSC1, ACSS1, ENGASE, MLH1, LUC7L3, DLC1, DEFB118, ATP23, AGK,
C2CD3, ETV5, RNF148, SNCAIP, AOX1, SNRK, AFF2, OSCP1, SDK2, OR1K1, SEC24B, SCG5, TRIM49C, CAMP_HUMAN, TAF6, CEACAM6, WSB1, RADIL, SLC25A4, RBM3, UBE3B, NDUFA10, CYP3A4, ZNF583, ADAM28,
GLT8D1, CLIC2, RFFL, RBM10, NISCH, CHD3, GCFC2, FAM186B, ANAPC1, RPL7A, MFGE8, ATP5F1A, LMAN2, PURB, ZNF598, RAE1, ZNF680, SIRT7, ARPC4-TTLL3, RILPL1, EOGT, TRAPPC6B, HSDL2, SDF4, SDR39U1,
SDHB, UIMC1, SP100, MTA2, TLE5, DOCK4, CNTRL, KLF13, VPREB3, CS, SPAG6, JUNB, SEC14L4, FAM171B, PXDC1, ACVR1B, IZUMO2, ZNF254, SERPINH1, ZNF736, ZNF280D, NAA60, SLC1A5, NOXRED1, SPATA33,
NDRG2, ACP1, C8A, SMG9, SRSF4, NR1I2, ARL2BP, FKBP2, EFHB, IL38, AFM, NPLOC4, CYP51A1, USP51, TP53TG3C, ZGRF1, SAA2, TYRO3, RAB11FIP5, PRSS12, PPP1R1A, MALT1, YIPF1, MKRN2, GAPDHS,
TEX13A, PCLAF, GFRA4, ZNF575, CANX, NT5C3A, MAGEA3, EGFR, PBLD, UPB1, RPL38, MBNL1, ENTREP1, PITPNM1, MTHFD1, RTTN, OSBPL7, AIMP2, PTPRG, ANP32A, MED17, COL4A1, PEA15, TEKT1, LSG1,
FOLR2, MRGBP, ASXL3, HDAC1, COX6A1, GTF3C2, VMAC, OTOA, CABYR, CNOT7, ERCC3, TSPAN3, MARVELD3, MAD1L1, SLC35B2, VASN, CYLC2, CDK10, TTC7A, AGAP1, ALDH1A2, MAPK12, OR7D4, MPZL2, OR2AT4,
HSF5, CLPP, PLIN3, MYO1D, JAML, SETDB2, CFI, EML6, VPS26A, MAMSTR, RBM48, CYP4V2, HS3ST3B1, PNN, TLR7, SLC26A4, HM13, ATP5MC2, CCDC70, UBA52, MAP4, POLR3E, AQR, ASPSCR1, USP46,
TRMT2B, YY1AP1, ARHGAP1, CENPU, ACSM5, SLC22A9, ZBTB17, CRYGB, CDS2, DYNLL1, VTN, CAVIN3, RTEL1, TAF1, PHKB, MCM4, FAH, I3L1I5_HUMAN, SIGIRR, PGGHG, MTHFSD, GCNT7, RDH11, APOL3, DUOX2,
HBQ1, ZBTB48, ZNF384, SOCS5, ZNF532, TTLL5, FUOM, RASAL2, LIPH, CAMKK2, NARS1, B4GALT3, CLDN12, DBR1, GTF3C5, SPATA19, RASGRP1, PARP15, XKR9, AUTS2, TP53RK, EBPL, CDC42BPA, CETN3, FASTK,
RPS3A, DYSF, SMARCD2, TBCE, NUP85, MSL1, PLAT, SLC36A3, DNAJC15, LIME1, HSD11B2, UQCR10, S100A11, USP11, LAMTOR2, ZNF223, RPE, PSMC5, MFSD1, KANSL2, NLN, AXIN1, NUP133, OVOL2, NEK5,
MTRR, NAP1L4, SIAE, ROBO2, SUPT5H, CACYBP, NAAA, ATP6V1C1, APOC3, SERPINB9, MRPS18A, ASB11, CYP2D6, PSMA8, ANKS1B, CP, BTN3A2, GPAT2, ALDH7A1, SGTA, SRA1, IHO1, RPS11, NCAPD2, AP2B1,
GPR50, DHX40, AGRP, TOR3A, MTBP, ATL3, NUSAP1, FUNDC2, TRIOBP, SIPA1, PTPN12, OPA3, CFB, ATP5IF1, LRP1, SLC10A1, SLC24A5, ECI1, UBR5, JPT1, PNLIPRP1, MARK4, ANGEL1, MIA2, TFDP2,
NUMB, NOP56, A2M, TPK1, DCAF12, LONP1, TXN, GNL3, GPN1, ZNF619, CHMP4B, UPK1B, GALT, MBOAT1, ALDH1L1, PTN, MCEE, CTSS, C3, ISL1, FAM131A, FKBP9, DYNC2H1, ITIH4, SV2B,
ATXN7L3, RAB2B, CD1E, M1AP, CYP4Z1, HELQ, FIP1L1, CNOT2, DMAC2, MLEC, PGD, C4A, SIRT6, ZNF284, MBL2, NDRG1, RANBP17, TTF1, DDX27, OXGR1, DAZ3, RMND1, TMCO6, CATSPERE, TCEAL8,
SLC38A4, TXNDC16, DCAF1, USP24, SLC25A13, RBCK1, OR9A2, LIMA1, ZBTB7A, MIS18BP1, RBM14-RBM4, DENND4A, RPS26, SST, SHANK3, NAPSA, MACROH2A1, SPPL2C, ASL, VPS41, SIRPG, HMGN1, PDCD6, RASAL3, DNAJC21,
SPTSSB, AP2S1, ZNF3, GCN1, GP2, EIF5B, KLF6, MAP2K1, FNDC3B, SEMA3C, ARHGEF2, LMOD1, RIN2, SLAMF7, PABPC3, NXPH3, ALS2, COX17, DAZ1, CREM, ZNF774, MYH11, ANKRD20A1, CEP104, HTT,
TOMM70, GSTO2, APOL2, TXNL1, CXADR, PPP1R13L, KHDC1, PTPRN2, FKBPL, TARBP2, AHCY, ERRFI1, RSBN1, NUFIP2, ZBED8L, PP2D1, TSPY1, CD27, LEAP2, PPP3R2, AAMDC, LRRC37A, BAD, PDK3, PNCK,
DCAF16, SMIM14, CCL21, CHD1L, IQSEC2, ERMARD, SPATA32, HACL1, HP, AUP1, CD99, DPY19L1, DPM1, TPCN1, MICAL3, LYNX1, MRPL41, UBR3, EBAG9, HGF, TIMM23, HADHB, SLC26A9, DENND2D, NRK,
CERS6, COL6A3, GNRHR2, SLC25A46, ACTR3, ADNP2, PCDHB13, PSAPL1, ZNF385A, ASPN, NHEJ1, TRADD, RAP2C, CFAP43, PAIP2, NANOS2, FUT4, UHRF2, SETD7, GAPT, ATXN2, PLEKHG2, PIGY, ANK2, CCNT2,
TPP2, ADGRE5, F2RL1, IGFBP6, SRSF9, CARS2, DMTN, ENKUR, ADH1B, AGT, MRPL17, SLC41A2, FUBP3, CDHR5, PPP1R3E, MCFD2, KCNMB2, DRC11, MEPCE, GSTT1, RPA3, OR1Q1, NUP107, TOMM20, GABARAPL2,
CAPS, TBCD, ART5, ECHDC3, MTM1, PPP2R5E, GCSH, F8A3, CDK5RAP3, ANKMY2, MIB1, SERP1, SLC43A1, MACF1, SLC6A13, IDH3G, NONO, ITGB3, IMMT, OR4K1, DLAT, CLASP1, RETSAT, NUTM1, PRSS3,
XRCC4, PTGR2, ELP2, FHOD3, CCT6B, FN3KRP, TEAD2, SPIC, NEGR1, OR51G1, SLC25A6, STRADA, NECTIN4, U2AF2, H4C5, CGA, PHKA2, ARPC5L, SLC9C2, GTF3C4, CDCA5, SPECC1, ISOC1, GPR137, ZNF419,
FIMP1, CPOX, CA2, TMEM68, GRHPR, GCH1, GTF2B, SEC61A1, POU4F2, ABCG8, OR6Q1, GTF3C6, CCL3L3, SKIC3, MAP3K12, SSNA1, ACTG1, SCCPDH, SPO11, THUMPD3, ASXL1, CD274, RNF114, ING5, DGAT2,
ZNF487, IRS1, SRD5A1, SNRPD1, HYCC1, GPAT4, HMGCL, VARS2, HDAC2, ARID4A, SBDS, QRSL1, LOC440335, CKAP2, ERLIN2, ARFIP1, CRIP2, ACSBG2, RNF186, GPR39, SPG11, ATG4A, ANXA11, ZACN, SG223_HUMAN,
CDC50A, ZNF668, CDK2AP1, MSX2, SYS1, ADAR, LARP4B, AAAS, SLCO1B1, DOK4, STAG1, PAF1, PSMB10, NCAPG2, DHODH, USP32, BAIAP3, CBX8, OR5C1, GART, ESR1, RFX2, CLTCL1, ZMYND8, SLC45A3,
CCNA1, BCL11B, ZER1, ACTR6, MPLKIP, CAST, PLXNB2, WBP11, BCO2, FLAD1, STRA6, SEPTIN6, ZNRD2, TPRX1, GZMH, ZNF414, RPL24, RAD50, MST1, PHGDH, COMMD3, HS3ST1, BOD1, ESYT2, IWS1,
HARBI1, STING1, KDM8, OTUD7B, ACAP2, SASH1, SH3BP5L, PRDM9, RACK1, ACY1, PDLIM5, APOB, CAMKK1, CDA, GASK1B, ZNF714, GPD1, CCT5, ACACA, PLOD3, PDIK1L, TECPR1, DPH2, TWF1, INTS12,
SYDE1, UQCRB, TM2D3, SDF2, CNOT1, TIAM2, CIAO2B, GSN, SLC37A2, AGXT2, OR1J4, HIBCH, GOPC, LIAS, GPCPD1, PPP2R1B, NXF3, OR2M3, IFT38, USP48, UGT1A3, KIF1C, MTHFD1L, SSR2, F9,
ANGPT1, FEM1C, PELP1, ZNF8, RNASEH2B, CSRNP3, SMYD2, DNAJC5, CCDC126, ROCK1, TP53INP1, KLRG2, C1GALT1C1, DDX54, SCNM1, ZNF606, H3BQ75_HUMAN, RGS19, C1QTNF6, POLR2B, EPHA2, ID1, IBA57, PROKR1, EIF3A,
RAF1, CRYL1, SPTBN2, BCL2L2, CD5L, ZMYND12, ARHGAP12, NDUFC2, OR5B2, MTMR14, INF2, IL16, ARMC9, AIMP1, TGFB1I1, MRPS9, MECR, LMTK2, SMARCA5, TDRP, ALDH1B1, NOXO1, PDXDC1, CLEC4G, PRL,
CBX3, PLAA, NASP, ACSBG1, MFAP3, KCNK17, TRERF1, PHF10, AGA, ATP6AP2, RPL12, SRP19, MSRA, AP3M2, ALPL, LRP10, VIPR1, WDSUB1, SPIDR, COX7A2L, H4C16, HCAR3, SGCD, MMP10, TDO2,
SPANXD, SPMIP4, UNC45A, OR2AG1, PAQR3, GDF6, LNPK, APBB2, ALDH3A1, RPS17, LMO7, ZBTB2, EIF2A, CEACAM7, ACE2, BPIFA2, CD59, NDUFAF3, BRAF, UBE2F, DMC1, RAB11FIP1, CHD5, ARL8B, TADA2B,
FAM8A1, UGDH, MGST1, GABARAP, LDAH, DALRD3, HSP90AB1, CLEC4M, WDR41, LDHB, MAP1LC3B, MPHOSPH10, ZNF512B, TMTC1, RYK, SNX6, RASSF4, SLC4A1AP, TRPS1, ACSM2B, TDP2, TTC5, YKT6, PBK, NUDT21,
ZBED2, TCP1, METTL14, DAZAP2, NDUFB10, PTP4A2, BRDT, CPA4, RAB13, EXOSC2, CDK14, ABAT, RIPK1, FRS2, TMEM220, SYNRG, KLK7, WDR44, SH3RF2, SFXN1, ATAD3B, LAMA1, KIF15, IRF2, CAPN1,
GAD1, NAB2, COL6A1, POLG, INHBA, BCLAF1, PIM3, VCPKMT, ARHGAP9, COL6A6, XYLT2, CTSV, SMARCAL1, TNS3, PFKFB1, CEACAM21, HNRNPLL, RNF31, CALML5, SIK1, ICAM3, AIG1, RAB27A, TYR, PLSCR4,
TSC22D3, MON2, STIM2, CILP, LAMTOR3, OOSP2, NMRK1, USP26, SLC45A4, ADAT2, AFAP1L2, PFDN1, TNS1, LPIN1, VEZT, IGFALS, GSK3B, P2RX7, LSM11, SCN7A, PCMTD1, CLDN14, GSTA4, LCN1, DRC9,
MTA1, ZC3H7B, MTMR4, PARVA, ABHD4, H4C14, TMEM132C, CLNS1A, MNAT1, PACSIN2, WDR13, NEK2, GTF2IRD2, TAB2, GCG, TMEM259, SKIC8, MARS1, SOHLH1, PPHLN1, EPB41, UBIAD1, SPATA31H1, UBASH3B, ILDR1
